FUNDC1 (Homo sapiens): relations recorded in curated interaction databases

FUNDC1 interacts with AKAP1 (BioGRID) [PMID 34079125]; CKAP4 (BioGRID) [PMID 30591555]; CTBP1 (IntAct/BioGRID) [PMID 24722188]; CTBP2 (IntAct/BioGRID) [PMID 25416956]; DHCR24 (BioGRID) [PMID 33961781]; EHHADH (IntAct/BioGRID) [PMID 25416956, 31515488]; FBXL2 (BioGRID) [PMID 32938669]; FUNDC2 (IntAct/BioGRID) [PMID 26186194, 28514442, 33961781]; FUNDC2P2 (BioGRID) [PMID 33961781]; GABARAPL1 (IntAct/BioGRID) [PMID 25416956]; GABARAPL2 (IntAct/BioGRID) [PMID 25416956, 31515488]; HSPA2 (BioGRID) [PMID 30591555]; HSPA4 (BioGRID) [PMID 30591555]; HSPA6 (BioGRID) [PMID 30591555]; HSPA8 (BioGRID) [PMID 30591555]; HSPA9 (BioGRID) [PMID 30591555]; MAP1LC3A (IntAct/BioGRID) [PMID 20562859, 25416956]; MAP1LC3B (IntAct/BioGRID) [PMID 20562859, 24671035, 25416956]; MARCHF5 (BioGRID) [PMID 28104734]; METTL9 (BioGRID) [PMID 33961781]; MTERF3 (IntAct/BioGRID) [PMID 25416956]; RPS23 (BioGRID) [PMID 35831314]; SENP2 (IntAct/BioGRID) [PMID 25416956]; SH3GLB1 (IntAct/BioGRID) [PMID 25416956]; SLC25A46 (IntAct/BioGRID) [PMID 25416956].
FUNDC1 interacts with SNX1 (IntAct/BioGRID) [PMID 25416956]; SQSTM1 (BioGRID) [PMID 30591555]; TMED8 (BioGRID) [PMID 33961781]; TUBA8 (BioGRID) [PMID 25416956]; TUFM (IntAct/BioGRID) [PMID 25416956, 25910212]; USP19 (BioGRID) [PMID 33978709]; YES1 (IntAct/BioGRID) [PMID 25416956, 31515488].